GO0005641 nuclear envelope lumen
Homo sapiens, miEAA, miRWalk GO mature

microRNAs (37):
- hsa-let-7b-5p
- hsa-miR-107
- hsa-miR-1180-3p
- hsa-miR-124-3p
- hsa-miR-125b-5p
- hsa-miR-1271-5p
- hsa-miR-128-3p
- hsa-miR-155-5p
- hsa-miR-16-5p
- hsa-miR-185-5p
- hsa-miR-186-5p
- hsa-miR-18a-3p
- hsa-miR-193b-3p
- hsa-miR-196a-5p
- hsa-miR-196b-5p
- hsa-miR-20a-5p
- hsa-miR-25-3p
- hsa-miR-26b-5p
- hsa-miR-320a-3p
- hsa-miR-320b
- hsa-miR-320c
- hsa-miR-324-3p
- hsa-miR-324-5p
- hsa-miR-330-3p
- hsa-miR-335-5p
- hsa-miR-423-3p
- hsa-miR-423-5p
- hsa-miR-484
- hsa-miR-505-3p
- hsa-miR-615-3p
- hsa-miR-657
- hsa-miR-708-5p
- hsa-miR-877-5p
- hsa-miR-9-5p
- hsa-miR-92a-1-5p
- hsa-miR-92a-3p
- hsa-miR-935
